Organism: Xenopus laevis
Source: Alliance of Genome Resources disease annotations
Evidence codes: IEA electronic annotation

Associated genes (1):
- tmie.L (transmembrane inner ear L homeolog): implicated via orthology, IEA based on TMIE (Hsa)

Disease: autosomal recessive nonsyndromic deafness 6
An autosomal recessive nonsyndromic deafness that is characterized by prelingual onset with severe to profound, stable hearing loss and has material basis in mutation in the TMIE gene on chromosome 3p21.
Identifier: DOID:0110512
Synonyms: autosomal recessive deafness 6; AUTOSOMAL RECESSIVE NONSYNDROMIC HEARING LOSS 6; DFNB6; neurosensory nonsyndromic recessive deafness 6; NSRD6; TMIE-RELATED CONDITION
Parent terms: is a autosomal recessive nonsyndromic deafness
